Gene set: BL2382 (TAOK1)
Species: Homo sapiens
Database: Harmonizome dataset NURSA Protein Complexes
Set type: protein complex
Association: protein-protein complex associations by identification of protein in complex recovered using IP-MS
Measurement: protein complex by immuno-precipitation followed by mass spectrometry

Genes (112):
- KPNB1 (karyopherin subunit beta 1)
- CTTNBP2 (cortactin binding protein 2)
- RFC2 (replication factor C subunit 2)
- IGFBP3 (insulin like growth factor binding protein 3)
- PCBP1 (poly(rC) binding protein 1)
- SETD2 (SET domain containing 2, histone lysine methyltransferase)
- HNRNPU (heterogeneous nuclear ribonucleoprotein U)
- FADD (Fas associated via death domain)
- POLR1E (RNA polymerase I subunit E)
- RUVBL2 (RuvB like AAA ATPase 2)
- RFC3 (replication factor C subunit 3)
- PAX3 (paired box 3)
- TUBA1C (tubulin alpha 1c)
- RPLP0 (ribosomal protein lateral stalk subunit P0)
- MKI67 (marker of proliferation Ki-67)
- SIK3 (SIK family kinase 3)
- ACTA1 (actin alpha 1, skeletal muscle)
- ACTB (actin beta)
- DNAH7 (dynein axonemal heavy chain 7)
- SF3B4 (splicing factor 3b subunit 4)
- CSTF3 (cleavage stimulation factor subunit 3)
- FIG4 (FIG4 phosphoinositide 5-phosphatase)
- ANXA6 (annexin A6)
- DCD (dermcidin)
- CSTF1 (cleavage stimulation factor subunit 1)
- TRIM28 (tripartite motif containing 28)
- RPF1 (ribosome production factor 1 homolog)
- DSG1 (desmoglein 1)
- HDAC6 (histone deacetylase 6)
- TUBB4B (tubulin beta 4B class IVb)
- TMF1 (TATA element modulatory factor 1)
- LRRFIP1 (LRR binding FLII interacting protein 1)
- DDB1 (damage specific DNA binding protein 1)
- VWA5B1 (von Willebrand factor A domain containing 5B1)
- RBP7 (retinol binding protein 7)
- HSPA5 (heat shock protein family A (Hsp70) member 5)
- DDX21 (DExD-box helicase 21)
- DDX39A (DExD-box helicase 39A)
- GAPDH (glyceraldehyde-3-phosphate dehydrogenase)
- MAX (MYC associated transcriptional regulator X)
- RPS27A (ribosomal protein S27a)
- EIF3C (eukaryotic translation initiation factor 3 subunit C)
- DYNC1H1 (dynein cytoplasmic 1 heavy chain 1)
- HSPD1 (heat shock protein family D (Hsp60) member 1)
- EPM2A (EPM2A glucan phosphatase, laforin)
- PRDX1 (peroxiredoxin 1)
- CCT6A (chaperonin containing TCP1 subunit 6A)
- CRBN (cereblon)
- NDUFS7 (NADH:ubiquinone oxidoreductase core subunit S7)
- GOLPH3 (golgi phosphoprotein 3)
- GNAL (G protein subunit alpha L)
- SMARCD2 (SWI/SNF related BAF chromatin remodeling complex subunit D2)
- TRAFD1 (TRAF-type zinc finger domain containing 1)
- ENO1 (enolase 1)
- PSMB3 (proteasome 20S subunit beta 3)
- LDHA (lactate dehydrogenase A)
- TUBB2A (tubulin beta 2A class IIa)
- TUBA1B (tubulin alpha 1b)
- TUBB (tubulin beta class I)
- ARHGEF15 (Rho guanine nucleotide exchange factor 15)
- PRPF40B (pre-mRNA processing factor 40B)
- EEF1A2 (eukaryotic translation elongation factor 1 alpha 2)
- HSP90AB1 (heat shock protein 90 alpha family class B member 1)
- VAT1 (vesicle amine transport 1)
- TAOK1 (TAO kinase 1)
- GTF3C2 (general transcription factor IIIC subunit 2)
- PRKDC (protein kinase, DNA-activated, catalytic subunit)
- LYZ (lysozyme)
- FASN (fatty acid synthase)
- KIF15 (kinesin family member 15)
- HSP90AA1 (heat shock protein 90 alpha family class A member 1)
- NUMA1 (nuclear mitotic apparatus protein 1)
- MLC1 (modulator of VRAC current 1)
- TUBA3E (tubulin alpha 3e)
- EIF4A2 (eukaryotic translation initiation factor 4A2)
- TOP2A (DNA topoisomerase II alpha)
- CLCF1 (cardiotrophin like cytokine factor 1)
- MXRA5 (matrix remodeling associated 5)
- MGA (MAX dimerization protein MGA)
- TF (transferrin)
- RB1CC1 (RB1 inducible coiled-coil 1)
- CCAR2 (cell cycle and apoptosis regulator 2)
- ACTC1 (actin alpha cardiac muscle 1)
- RASEF (RAS and EF-hand domain containing)
- TFG (trafficking from ER to golgi regulator)
- HOOK3 (hook microtubule tethering protein 3)
- TPR (translocated promoter region, nuclear basket protein)
- CCT4 (chaperonin containing TCP1 subunit 4)
- EEF1A1 (eukaryotic translation elongation factor 1 alpha 1)
- MAP1A (microtubule associated protein 1A)
- PC (pyruvate carboxylase)
- CC2D1A (coiled-coil and C2 domain containing 1A)
- MTSS2 (MTSS I-BAR domain containing 2)
- UBR5 (ubiquitin protein ligase E3 component n-recognin 5)
- TUBA4A (tubulin alpha 4a)
- USP14 (ubiquitin specific peptidase 14)
- MATR3 (matrin 3)
- HSPA1B (heat shock protein family A (Hsp70) member 1B)
- PSMB1 (proteasome 20S subunit beta 1)
- HSPA8 (heat shock protein family A (Hsp70) member 8)
- CCP110 (centriolar coiled-coil protein 110)
- VAC14 (VAC14 component of PIKFYVE complex)
- TUBB6 (tubulin beta 6 class V)
- CD48 (CD48 molecule)
- CSTA (cystatin A)
- CCT2 (chaperonin containing TCP1 subunit 2)
- ACTG1 (actin gamma 1)
- HSPA6 (heat shock protein family A (Hsp70) member 6)
- CCT5 (chaperonin containing TCP1 subunit 5)
- ATM (ATM serine/threonine kinase)
- FHL3 (four and a half LIM domains 3)
- TCP1 (t-complex 1)
